# negative regulation of toll-like receptor 3 signaling pathway (GO:0034140)

Organism: Homo sapiens
Source: miEAA, GO Annotations indirect mature

microRNAs (153):
hsa-miR-373-3p, hsa-miR-125a-5p, hsa-miR-6754-3p, hsa-miR-3688-3p, hsa-miR-6878-3p, hsa-miR-519c-5p, hsa-miR-6821-3p, hsa-miR-518d-5p, hsa-miR-519d-3p, hsa-miR-19a-5p, hsa-miR-23c, hsa-miR-5700, hsa-miR-526b-3p, hsa-miR-302e, hsa-miR-4667-3p, hsa-miR-520c-5p, hsa-miR-3658, hsa-miR-511-3p, hsa-miR-301a-3p, hsa-miR-6795-3p, hsa-miR-24-3p, hsa-miR-106a-5p, hsa-miR-130a-5p, hsa-miR-26b-5p, hsa-miR-3679-3p,
hsa-miR-548ae-3p, hsa-miR-4635, hsa-miR-548ah-3p, hsa-miR-548aj-3p, hsa-miR-23a-3p, hsa-miR-106b-5p, hsa-miR-212-5p, hsa-miR-518e-5p, hsa-miR-4423-5p, hsa-miR-6507-5p, hsa-miR-150-5p, hsa-miR-93-5p, hsa-miR-6514-3p, hsa-miR-6894-3p, hsa-miR-29a-3p, hsa-miR-3185, hsa-miR-20b-5p, hsa-miR-21-5p, hsa-miR-362-3p, hsa-miR-519a-5p, hsa-miR-526a-5p, hsa-miR-548j-3p, hsa-miR-6506-5p, hsa-miR-1266-3p, hsa-let-7e-5p,
hsa-miR-329-3p, hsa-miR-4729, hsa-miR-19b-3p, hsa-miR-1277-5p, hsa-miR-6744-3p, hsa-miR-1224-3p, hsa-miR-3135b, hsa-miR-6887-3p, hsa-miR-5582-3p, hsa-miR-4768-5p, hsa-miR-186-3p, hsa-miR-20a-5p, hsa-miR-302d-3p, hsa-miR-4297, hsa-miR-518f-5p, hsa-miR-520c-3p, hsa-miR-122-5p, hsa-miR-512-3p, hsa-miR-5589-5p, hsa-miR-5692a, hsa-miR-223-5p, hsa-miR-4659a-3p, hsa-miR-4295, hsa-miR-520g-3p, hsa-miR-6826-3p,
hsa-miR-548am-3p, hsa-miR-3652, hsa-miR-6875-3p, hsa-miR-372-3p, hsa-miR-1-3p, hsa-miR-3616-5p, hsa-miR-302a-3p, hsa-miR-141-5p, hsa-miR-942-5p, hsa-miR-619-5p, hsa-miR-6501-5p, hsa-miR-4670-3p, hsa-miR-580-5p, hsa-miR-5581-5p, hsa-miR-8485, hsa-miR-374a-5p, hsa-miR-519b-5p, hsa-miR-5089-5p, hsa-miR-4672, hsa-miR-3941, hsa-miR-520b-3p, hsa-miR-640, hsa-miR-6813-3p, hsa-miR-548aq-3p, hsa-miR-4777-5p,
hsa-miR-520e-3p, hsa-miR-1304-3p, hsa-miR-29b-3p, hsa-miR-523-5p, hsa-miR-6790-3p, hsa-miR-520g-5p, hsa-miR-483-3p, hsa-miR-125b-5p, hsa-let-7a-5p, hsa-miR-17-5p, hsa-miR-6833-3p, hsa-miR-302b-3p, hsa-miR-23b-3p, hsa-miR-520a-3p, hsa-miR-4709-3p, hsa-miR-18a-5p, hsa-miR-505-3p, hsa-miR-454-3p, hsa-miR-573, hsa-miR-6873-3p, hsa-miR-4659b-3p, hsa-miR-301b-3p, hsa-miR-548x-3p, hsa-miR-4757-5p, hsa-miR-410-3p,
hsa-miR-19a-3p, hsa-miR-5011-5p, hsa-miR-6778-3p, hsa-miR-520d-3p, hsa-miR-520h, hsa-miR-2278, hsa-miR-3666, hsa-miR-335-3p, hsa-miR-4731-5p, hsa-miR-586, hsa-miR-4763-5p, hsa-miR-302c-3p, hsa-miR-367-5p, hsa-miR-130a-3p, hsa-miR-4495, hsa-miR-6747-3p, hsa-miR-466, hsa-miR-6837-3p, hsa-miR-5093, hsa-miR-522-5p, hsa-miR-205-3p, hsa-miR-4430, hsa-miR-130b-3p, hsa-miR-412-3p, hsa-miR-190a-3p,
hsa-miR-744-3p, hsa-miR-603, hsa-miR-504-3p
